Phenotype: abnormal basicranium morphology
Species: Mus musculus
Database: Mouse Genome Informatics, Mammalian Phenotype annotations of single-gene genotypes
Description: any structural anomaly of the sloping floor of the cranial cavity that is comprised of parts of the ethmoidal, occipital and sphenoid bones
Identifier: MP:0010029
Synonyms: abnormal base of skull morphology; abnormal basis cranii morphology; abnormal cranial base morphology
Parent terms: is a abnormal cranium morphology
Child terms with annotated genes: abnormal basioccipital bone morphology (34); abnormal basisphenoid bone morphology (59); abnormal basicranium angle (2); abnormal cranial fossa morphology (25); abnormal temporal bone petrous part morphology (34); short basicranium (10)

Genes whose perturbation gives this phenotype (25):
- Trps1 (transcriptional repressor GATA binding 1): Trps1<tm1.1Shiv>/Trps1<tm1.1Shiv> PMID:31130868
- Col2a1 (collagen, type II, alpha 1): Col2a1<tm1(SOX9)Crm>/Col2a1<+> PMID:15132997
- Tmem53 (transmembrane protein 53): Tmem53<em1Ikeg>/Tmem53<em1Ikeg> PMID:33824347
- Gsc (goosecoid homeobox): Gsc<tm1Bhr>/Gsc<tm1Bhr> PMID:7555726; Gsc<tm1Pgr>/Gsc<tm1Pgr> PMID:9533949
- Cited2 (Cbp/p300-interacting transactivator, with Glu/Asp-rich carboxy-terminal domain, 2): Cited2<tm1Jpmb>/Cited2<tm1Jpmb> PMID:15750185
- Sp3 (trans-acting transcription factor 3): Sp3<tm1Sus>/Sp3<tm1Sus> PMID:11472836
- Sh3pxd2b (SH3 and PX domains 2B): Sh3pxd2b<Gt(GST_1527_E5)Lex>/Sh3pxd2b<Gt(GST_1527_E5)Lex> PMID:20137777
- Nog (noggin): Nog<tm1Amc>/Nog<tm1Amc> PMID:11330864
- Br (brachyrrhine): Br/Br<+> PMID:8379293
- Dlx5 (distal-less homeobox 5): Dlx5/Dlx6<tm1Levi>/Dlx5/Dlx6<tm1Levi> PMID:12434331
- Dlx6 (distal-less homeobox 6): Dlx5/Dlx6<tm1Levi>/Dlx5/Dlx6<tm1Levi> PMID:12434331
- Bbs5 (Bardet-Biedl syndrome 5): Bbs5<tm1a(EUCOMM)Wtsi>/Bbs5<tm1a(EUCOMM)Wtsi> PMID:33560420
- Mir140 (microRNA 140): Mir140<tm1.1Tkob>/Mir140<tm1.1Tkob> PMID:21576357
- Hapln1 (hyaluronan and proteoglycan link protein 1): Hapln1<tm1Nid>/Hapln1<tm1Nid> PMID:9988279
- Gas1 (growth arrest specific 1): Gas1<tm1Fan>/Gas1<tm1Fan> PMID:17525797
- Braf (B-Raf proto-oncogene, serine/threonine kinase): Braf<tm1Bbd>/Braf<+> PMID:21383153
- Csgalnact1 (chondroitin sulfate N-acetylgalactosaminyltransferase 1): Csgalnact1<tm1.1Migar>/Csgalnact1<tm1.1Migar> PMID:30459452
- Ptch1 (patched 1): Ptch1<dl>/Ptch1<dl> PMID:23897749
- Fgfr2 (fibroblast growth factor receptor 2): Fgfr2<tm4Lni>/Fgfr2<tm4Lni> PMID:15316116; Fgfr2<tm3.1Lni>/Fgfr2<tm3.1Lni> PMID:12135917
- Npr2 (natriuretic peptide receptor 2): Npr2<cn>/Npr2<cn> PMID:886262
- Arl6 (ADP-ribosylation factor-like 6): Arl6<tm2Vcs>/Arl6<tm2Vcs> PMID:27170093
- Idua (iduronidase, alpha-L): Idua<tm1Efn>/Idua<tm1Efn> PMID:15111796
- Nkx3-2 (NK3 homeobox 2): Nkx3-2<tm1Bobh>/Nkx3-2<tm1Bobh> PMID:10449756
- Ltbp3 (latent transforming growth factor beta binding protein 3): Ltbp3<tm1Bdvc>/Ltbp3<tm1Bdvc> PMID:11790802
- Evc2 (EvC ciliary complex subunit 2): Evc2<tm1.1Vlrp>/Evc2<tm1.1Vlrp> PMID:23026747

Further genes annotated to more specific terms (104):
Acan Actn4 Adamts3 Ank Apaf1 B3glct Baiap2 Bcl11b Bmp7 Bmper Brd2 Cdon Cdx1 Chd7 Chrd Chtop Coro1c Crkl Crsl D930028M14Rik Dbn1 Dhx35 Disp1 Dlx2 Dyrk2
Ece1 Ednra Enpp1 Evc Eya1 Far Fgfr1 Fgfr3 Fgfrl1 Fign Foxc1 Foxc2 Foxn3 Gas2l2 Gbx2 Gli2 Gli3 Gm5544 H13 Hectd1 Hhat Hmgxb3 Hoxa1 Hoxa2 Hoxd4
Ift56 Igf1r Lama2 Lmx1a Ltap1 Ltbp1 Mafb Memo1 Mks1 Mn1 Morc2a Nedd4 Nosip Nsun2 Otx2 pad Pax3 Pax8 Pbx1 Pdgfra Pgap1 Pkdcc Pou3f3 Pou3f4 pr
Prrc2b Prtg Psen1 Pth1r Rarb Rarg Rpgrip1l Rpl38 Runx2 S1pr2 Sh3pxd2a Six1 Ski Slc26a4 Smg1 Smg9 Src Ssr2 Tbx1 Tbx10 Tbx15 Tcf15 Tcf7l2 Tmem107 Tmem67
Tnfrsf11b Tub Wnt9a Zeb1
